microRNA set: CPOX
Species: Homo sapiens
Database: miEAA, NPInter precursor

microRNAs (1):
- hsa-mir-30c-1
